# ALB

Organism: Homo sapiens
Source: Harmonizome dataset Pathway Commons Protein-Protein Interactions
Set type: interacting protein
Association: protein-protein associations from low-throughput or high-throughput protein-protein interaction data
Measurement: association by data aggregation

albumin. Albumin is a soluble, monomeric protein which comprises about one-half of the blood serum protein. Albumin functions primarily as a carrier protein for steroids, fatty acids, and thyroid hormones and plays a role in stabilizing extracellular fluid volume. Albumin is a globular unglycosylated serum protein of molecular weight 65,000. Albumin is synthesized in the liver as preproalbumin which has an N-terminal peptide that is removed before the nascent protein is released from the rough endoplasmic reticulum. The product, proalbumin, is in turn cleaved in the Golgi vesicles to produce the secreted albumin. [provided by RefSeq, Jul 2008] (NCBI Entrez Gene Database, 213)

Genes (1543):
GRWD1, FABP5, HBA2, RFC1, PRKN, RTRAF, HNRNPF, HSPA6, SDF2, SRSF7, SPR, NUMA1, PSMD2, LCAT, RPLP0, GJC2, CAT, KRT10, MYO1C, RBM39, TRIM23, C3, EIF3C, KRT35, BABAM1,
TUT4, KEAP1, STK4, GABARAPL1, PRDX3, CCT5, RPTN, RPS14, AIMP1, HRNR, EIF3A, ALDH2, PIGK, RPS9, FLNA, CFD, HNRNPCL1, C18orf32, GTPBP2, PAICS, CAVIN1, KRT76, MAPK8, HDAC6, AKAP11,
RPL21, ALDOC, CDC5L, UBC, FTSJ3, MAP2, IMPDH2, TEFM, SFPQ, SRSF3, ATP5F1C, SVOPL, HAT1, GSK3B, BUB3, NAE1, RPL7, AIFM1, AAK1, ARF1, RACK1, FLG, LARP4B, RANGAP1, ITGA2,
RPS6KA3, THOC2, CMBL, SF3B4, HSDL2, SRSF4, HNRNPH1, BEND5, PCBP2, ATP1A1, PRPF19, RPS28, NEK1, EGFR, IGF2BP3, DCAF1, RBM7, KIRREL1, HMGB1, PSMB4, TPR, PCED1B, MCCC2, TXN, HSPA9,
ACTL6A, MSH2, IDH3A, GABARAPL2, MAP3K11, RPL24, COPB2, YWHAE, WDR77, DCD, F8, HNRNPC, ITGB1, APOBEC3B, DRC4, RFX7, TSNAX, RPN1, YWHAH, PRPF6, TIAL1, IQGAP3, YBX1, NUAK1, PRKCZ,
GARS1, ZC3HAV1, HLTF, PKN1, TAF15, MELK, TMED9, CABLES1, NUP93, NRDC, RPS13, NIPSNAP1, TGM4, WDR5, MAP1S, TOP1, NR5A2, GPD2, RPS27L, ASPH, PFN1, ATG3, GAR1, HSPA1B, MOV10,
OAT, SERPINH1, CDH12, PPP2R1B, R3HCC1, BCL2L2-PABPN1, SACK1H, CFB, KRT81, PSMA3, SPEF2, PHGDH, SERPING1, ENO2, KIAA0232, TSR1, CHKB, SDHB, HNRNPUL1, ERCC1, TBC1D2B, GGH, MAP7, ZNF300, SNRPD1,
DHX36, RPL17, COXFA4, MPP2, CRKL, IRS4, CCT2, RUVBL1, CYP4Z2P, PAFAH1B1, HSPB1, APOA4, CALML3, PON3, FBXW11, PDE4DIP, XRN2, ANXA2, FLNC, YWHAQ, CAMK2D, ECPAS, EIF6, TECR, RPL23A,
TUBB8, RPS2, GCN1, GRAP2, ATG4A, HP, EEF1A2, KBTBD6, RCN2, MRPS14, CHTOP, IGLL5, RPS4X, PPP4C, NONO, ATM, MCM3, CALB1, KRT16, EXOC4, PRPF40A, PTBP1, HNRNPA3, KARS1, SLX4,
RASSF1, GEMIN2, CPT1A, PAPPA, MTAP, RPS3, TNIK, MYO1B, EMD, CST3, PRPH, PSMC5, RAE1, HSPA1L, CSTB, GYS1, MAG, S100A8, RPS7, OPTN, RPL18A, MDH1, TUBA4B, H4C6, SETDB2,
KRT3, MRPL16, COPG1, POLR2A, VAMP2, UNC80, NUDT16L1, GPI, MAP4, GOLGB1, H2AC4, SDHA, EPDR1, DSC1, PACS1, SMARCA1, DNAAF4, LMNA, IGHA1, SPTAN1, UBE2O, TUBB2A, ATP2A2, HNRNPR, MYH9,
FNIP1, CTSD, PSME3, CHMP2A, GSTM1, SLCO1B3, ATAD3A, XPNPEP3, HADHA, KRT2, AFG3L2, HSP90AB1, GDI2, RAB11FIP5, LDHAL6A, RPL30, CLTCL1, KRT6A, IGLL1, MYLK3, RBM34, ARG1, CPOX, CIRBP, CLASP1,
YLPM1, RPSA, HNRNPM, U2AF1, MRPS27, CFH, MSH6, PSPC1, SSR4, FH, SAA4, RB1, PPP2CA, NCAPD3, AKAP8, ACACB, TRIM21, DDX1, ACOT8, PDHB, CAMK1D, AZI2, NXF1, TBC1D15, NACA,
GCC2, CEP44, GABARAP, KRT18, CCT8, ETF1, SERPINA1, APP, RESF1, CKAP4, KRT85, C8orf33, RAN, LGMN, PRDX2, APCS, PEA15, VARS1, EIF5A2, OGT, PABPN1, H2AZ2, HSPA8, IGLC1, RPS27,
IARS1, SUB1, PLG, TUBB6, PYGL, PPP3CB, DMWD, SERPINB4, DYNC1I2, LTV1, LAT, OR2T6, SMC1A, SEC23B, IDS, EIF3H, SF3B3, RPL15, DPYSL2, CARM1, EXOSC1, RPS3A, ANAPC1, VCP, PRKAR2A,
RRP1, RNH1, SERTAD4, RBBP4, PNMA1, HPR, YWHAZ, CTSA, CROT, SRGN, QPCT, KPNA3, TMED10, DENR, SNRPD3, NUDT3, GRPEL1, MARK4, PSMC3, DYNC1LI2, RPS20, PSMA5, PPP2R3A, GTPBP4, ALDH3A2,
RBP4, RAB3C, DST, PIM1, CFL1, G3BP1, PIP, ICAM4, IQGAP2, PSMD4, OR3A2, XPO1, PHLPP1, CTNNA1, SNRPE, SAMHD1, KRT24, DYNC1LI1, PFKP, FOXK1, TK1, RBMX, TRRAP, SRRT, SPATA24,
WDR62, NIP7, COA6, CNN3, VSIG8, ANKAR, PSMB3, EXOC1, C4BPA, GM2A, TIMM50, EIF3B, ELAVL1, RPL22, YWHAG, RPS16, CUBN, FSCN1, FOXK2, EEA1, BARD1, SRSF10, EIF3E, SAFB, MYH11,
CLCA2, HSP90AA2P, H2BC13, RBBP7, POLG, FCGRT, PSMC6, HELLS, CHD4, TCF7L2, SLC25A13, MRPS22, HEBP1, RAB14, NUCLEOLIN, DTD1, KLK3, CPLX1, MLEC, TTR, RAB33B, PSMB6, RAB35, DDX27, RPS6KA1,
FER, CSNK2A2, NSMAF, ACADVL, DHCR7, HNRNPUL2, ORM1, NOP53, IPO5, PAN2, CDK3, GALK1, PPL, COPB1, XRCC5, CLU, SLC2A1, NCAPG, RPS29, ADRA1B, SUCLG2, FGG, NPM1, ACACA, PSMA6,
PRSS3P2, CSNK2A1, SKA2, KRT27, PSMA1, PSMB7, APOM, PCCB, WBP2, DDAH1, CUL9, TRIM45, GANAB, PDE4B, GARIN5B, GEMIN4, NME1, AP2B1, G3BP2, LYZ, FAM91A1, APOC3, SLCO1B1, KRT13, LETM2,
ZYX, AMPD1, SNRPA1, EEF2, AP2A1, NPLOC4, HSPE1, CDSN, TRIM33, PPBP, CPSF6, SKA1, PCP4L1, PDCD6IP, TAGLN2, CCT3, SH3BGRL2, LRRC15, UBE3B, MAPRE1, IGLC2, AKAP9, NKRF, MET, SRSF1,
SSU72, TRIM41, TUBB4B, RPL14, INTS6, TNPO1, STRBP, IGDCC4, NOC3L, RPS26, CLINT1, STT3A, ERP44, SLC16A3, AHCYL1, RPL18, ALDH1B1, KPNA1, GMPS, TSLIG3A, QDPR, RSL1D1, AKAP1, CCT4, GUK1,
PARP1, KLHL12, KRT78, DDB1, INTS3, NOTCH3, PCBP1, KLB, PCCA, DDX21, RBM22, AGA, SEC24C, SUGP2, SGO2, PRKAR1B, KRT1, DPY30, RHOT2, CAD, HSP90AB2P, GPRC5A, SGPL1, TGM2, LRRC47,
GLO1, TRMT2A, GART, HNF1A, ST13, IQSEC1, HNRNPA2B1, APOC1, GLA, PSMB2, KRT82, ITGA11, SEC24A, SNRPB2, WDR11, DCC, KRT71, NDUFA5, LDHA, IQGAP1, NAP1L4, MYBBP1A, PCBD1, CRISPLD2, RPS12,
KNG1, RPL11, DHX30, GRSF1, SRP9, PPA1, KPNA4, GTF2I, FLII, CPSF1, NAT10, PDXK, DDX41, DDX6, MDH2, IGHG2, SERBP1, ZNF510, SEC23A, GMDS, DLAT, U2SURP, UBE2K, DKC1, TP53BP1,
PCMT1, F2, DNAJB1, SNRPA, KYAT3, SAFB2, RPL19, ENO1, ATP5F1B, GFAP, PSMB5, IQCB1, H1-10, SNRPC, PSMC1, ADGRF5, FBXO2, SRSF9, PABPC4, LRPPRC, PSMC4, LSM12, RPS5, PARD3, SLK,
RASSF5, H1-2, SEC24B, SLC48A1, FGA, ACAT1, EIF3D, MCM5, BABAM2, KIAA0753, LTN1, EXOSC10, ACTA2, RPL13A, POF1B, RNMT, KHDRBS1, RBMXL2, KRT8, RRS1, PRPF39, DPF2, CACNA2D2, EEF1D, DAP3,
RBM3, SETX, IGKC, NUP50, ABRAXAS1, AGO2, RFC5, ALDH9A1, HADHB, POLR1A, RPL31, SERPINB2, RPL10L, MAP1LC3A, PKP1, DHX8, TNS3, SKA3, SQOR, S100A9, RHOT1, RPL4, DLST, PRMT5, IRGQ,
TPI1, ARMC2, C4BPB, SRSF2, PSMC2, ATXN2L, PDZRN4, LARS1, RPS21, SFMBT1, UIMC1, HSPA5, IGKV1-5, SPTBN1, PEBP1, HLA-B, CKMT1A, RPL12, LIMA1, TRAPPC11, DNA2, EEF2K, SYNCRIP, DAZAP1, MARS1,
APOE, RYR2, ASPRV1, SLC25A4, PRKCSH, HBB, RPS6, DOK1, ZCCHC8, RFC4, AMBP, CDH1, KRT4, TF, UBA5, MTHFD1, PRKAR1A, BCAS2, PRKDC, HP1BP3, CDK1, COPA, NEFM, PFN2, PCNA,
SKP1, PRKAA2, KRT9, GPC6, SRM, CAB39, FLNB, STK10, EIF3I, SMC2, EPPK1, BCKDHA, PON1, CACNA1I, RFC2, PRKCD, XRCC6, PPP2R2B, FTO, PUF60, KRT15, CEP290, CYP2C8, KPNA2, PRDX4,
TUFM, SH3BP5, ATG7, KRT5, SYK, CNTNAP2, CTPS1, RBSN, TMED2, IGHM, SIK3, SIK2, AP2M1, AHCY, CRYAA, PSMD12, SMARCB1, BCAP31, ACOX1, CCNT1, CALM1, SLC27A4, AURKB, YTHDC2, MRPS11,
HNRNPA0, EFTUD2, EZR, DSP, PRDX1, AMPD3, SERPINB12, COPE, P4HA2, MAT2A, TUBA1A, ITIH4, DDX3X, CKB, WRN, CRB1, CCT7, THNSL1, PDIA4, NDUFS2, ZBED4, LYAR, C1QBP, METAP2, MYO6,
CSTA, KRT80, EXOSC4, PSMB1, RPS10, MSR1, RDX, DUOX1, PSMA4, RPL38, CALCOCO2, EIF5A, RPL10, PTPN11, PRB3, CBR3, RAB15, LRP2, LBP, BAG4, GTPBP3, IGFALS, SERTAD3, TCP1, DYNLL1,
DHX57, CD5L, SNRPF, PSMA7, MAPK14, CBS, GOLGA2, GABBR1, CAND1, FLCN, RANBP3, NIPSNAP2, RAB13, SMPD4, POLR1C, JARID2, TUBA1B, RPS6KA4, EWSR1, FGFR1, IKBKE, SMARCA4, SCN5A, BOLA2, MKLN1,
HSD17B4, TMC1, RPL27, ACTN4, C1S, PPIA, TNXB, SRPX, BBC3, RLF, PGK1, WDR48, DENND3, HSD17B10, GYG1, PCP4, TENM3, HSP90AA1, PGAP1, MAP1LC3B, NUDT1, NUP155, ATG4B, A1BG, ANXA4,
AKAP7, NUP98, RPL35A, RPL3, LPCAT2, FYCO1, SERPIND1, HPX, PGAM2, LAMB2, ACADS, DLD, PRSS3, DNAJC13, EEF1G, PHC3, A2M, RPL36, C4A, PPP2R1A, DNAJC7, STK3, NQO2, STIP1, SCAF1,
STBD1, GC, PLS3, EIF4A3, TRIM28, RNPS1, SCRIB, RPS17, RPS19, PRKCI, THOC6, PRSS1, IMMT, HNRNPA1, KTN1, PCDH1, SNRPB, GRB2, CALML5, ARFGEF2, PSMD3, UBE2V1, CDK4, NUP188, ALPI,
HCFC1, RPS8, TUBB, PNMA2, MKI67, UBA3, SMARCC2, EIF3G, HNRNPDL, MYL4, MATR3, EIF3L, SPTLC2, RARS1, STXBP1, ILF3, WDFY3, HNRNPD, RBM28, RPF2, H2BC21, KCNH2, ZNF326, TIMM44, ZNF148,
LGALS7B, PKM, CDC37, ERC2, KRT6B, RPL27A, RPS18, STAU1, VDAC2, TUBA1C, DARS1, TUBB3, RTCB, DSC2, CEBPZ, ZNF638, PRPF8, CAPRIN1, PURA, HRG, EXOSC2, RPS6KA6, EIF2AK2, YAE1, AP1M1,
RCC2, KLC1, HSPH1, BRIX1, GSK3A, ZNF292, SLA2, FBXO25, RAD50, MRE11, SRSF5, PSMD1, PRKCA, USP46, ATP6V1G2, HIRIP3, SLX4IP, CRYAB, BMP2K, OR8D2, RPL10A, SLC5A3, C1R, GCDH, ZNF232,
UBA52, RANBP6, APOA2, KAT2A, E2F3, RPS25, CLTC, DUT, MVP, NOLC1, PDIA6, AHSG, PFAS, ORM2, LUM, ATP5F1A, ANP32B, PALB2, CDCP1, CASK, NEK9, PTK2B, DDOST, ASAH1, NUFIP2,
SEC16A, DYNC1H1, SLC1A5, GEMIN5, DDR1, EXOSC9, TANK, HCFC2, TNK1, CP, NUP214, HDAC1, CCT6A, TCERG1, EIF4G1, FASN, LANCL1, RAB1A, U2AF2, ANK2, ANKFY1, GSTP1, KRT84, ALDOA, SF3B1,
LDHB, EPYC, SURF4, AHNAK, UCHL1, SCD, POLR2E, PABPC1, MARK1, GSN, FBXO22, F7, DDX17, CNOT1, LTBP4, ALYREF, LIN7A, CAPZA2, BRCC3, HSPD1, LOX, SERPINB5, FAM120A, TARDBP, NBR1,
YBEY, RPL7L1, ACTBL2, UTRN, L3MBTL3, APC2, KCNMA1, DMD, MTHFD1L, EBNA1BP2, IGHG1, PRKAG2, NLRC4, KRT31, PRKAG1, KRT75, DSG1, SMARCC1, GDF10, LGALS3BP, PHB1, DNAJA2, TRAP1, CLIC1, LLGL1,
CAMK2G, TTN, RPS11, RBM15B, DSG4, CIZ1, CANX, PLOD3, ACTG2, TSC22D1, AIMP2, SAA2, EIF3F, BAG2, ILF2, YTHDF2, RUVBL2, NEDD4, NUP153, CAPZB, FUS, TMPO, HNRNPH3, DGAT2L7P, TSR2,
ATG16L1, RYR1, RANBP2, PWP1, FAU, ANXA7, MIA2, STK33, KRT32, H1-0, HSPA4, MAP1A, UPF1, SNRPD2, QTRT2, SRP14, KRT19, ELN, ENO3, FLG2, EEF1A1, MDN1, SRSF11, MARK2, DCXR,
SLC25A5, RCBTB1, RPL13, NUP210, RAB3GAP2, PDIA3, AHCYL2, RPS15A, PIPOX, RPL6, SARS2, ATP5MG, XPOT, AGPAT5, TMEM160, NAP1L1, EIF4A1, MAP7D1, HNRNPL, RBM4B, SET, TBC1D19, ITIH2, PGD, SPATA31A7,
THRAP3, CAMTA1, VIM, PRKAA1, LSM2, PEF1, RPL8, PPP2CB, ULK3, GUCY2F, TFG, THBS1, GMPPA, JUP, SFN, PRDX6, KRT72, HUWE1, SLC25A3, NUP88, RBM14, SERPINB13, EPRS1, ZNF207, PF4V1,
EEF1B2, RPL26L1, CORO1C, SLC6A9, PALM2AKAP2, OBSL1, DHX9, PRKAR2B, PRKG1, SLC10A1, ATP1A2, KRT73, CHLSN, OXCT1, WDR45B, GRB10, PLOD1, RBM25, MTREX, LARP1, CSE1L, CKAP2, PSMA2, TFRC, IGF2BP1,
JUN, APOB, NOC2L, HSPA7, ENOX2, TLN2, ACADM, SLC9A8, NUDT21, FTSJ1, AOAH, PKN2, CTR9, SLC25A10, ANP32A, H1-4, SF3A1, COL8A1, MMP2, VTN, RAB7A, PRKAB1, RPL28, APOC2, IMPA1,
SNRNP200, AGO1, AP4E1, PSMD13, HNRNPAB, PC, RPLP2, DICER1, CPAP, ABCC3, RANBP9, SSBP1, GAK, ITGB5, PAIP2, POFUT2, ZC3H11A, HNRNPK, SNRNP27, PRPF4, SYN2, NOM1, HERC2, AHSA1, ZC3H4,
RAB39A, DDX20, SMN2, ANXA1, CALR, CALU, NCOA5, CCNA2, TTPAL, CDIPT, PA2G4, SP1, VWF, BPNT1, SHOC2, KRT14, AGL, SSB, KPNB1, LDB3, KDM1A, SHMT1, COPS2, RECQL4, TTBK2,
SUN2, RPL23, ERCC4, TNK2, ANGPT2, HPRT1, PLAG1, PRKACA, ACTN1, CAMKK2, LBR, MYCBP2, PSD4, PHB2, YBX3, AZGP1, MRPL12, PLEC, PRKAB2, UBD, NFKB1, TIA1, RPL37A, SACS, ASPM,
PRMT1, FBL, PPP3R1, TUBA4A, MIF, ATP5PO, RRBP1, SQSTM1, GNL3, TWF2, MARK3, S100A16, UNC79, C6, PCLO, CUL3, MCCC1, HSPA4L, DGKG, YWHAB, RTKN2, IPO7, AGRN, ERH, SNRPG,
DNAJB6, SEC61A1, ACTG1, NCOA7, CDCA4, GDI1, USP37, PMM1, KRT7, TMEM33, PDCD6, KRT6C, CDC45, SUPT16H, AAMP, HNRNPH2, AHCTF1, RPL7A, DNAJA1, SPAST, NDUFS1, LIN7C, SRRM2, APOA1, NCOA3,
TUBA3C, PSMD11, KRT77, UBE2L3, SF3B2, DERL1, BAG5, H1-1, HNRNPU, PGAM1, ITGB4, RBM15, NIF3L1, FAR1, MAP1B, ABRAXAS2, MTPN, GTF3C3, UBR5, DOCK7, PRPF38B, TRA2A, SHBG, PDPK1, HYOU1,
DOCK8, MYL6, ECH1, TEX10, PGAM5, DNAJC10, RBBP6, RPS24, DNM1, KHSRP, NPEPPS, ABCD3, RPL34, RPN2, RPLP1, HTATSF1, SLCO1A2, S100A11, TGM1, INTS5, CPNE1, PFDN2, SLC25A6, SLC16A1, PRH2,
ITIH1, NPHS1, AURKA, COL6A6, DDX24, PPP1CC, TBKBP1, PFDN1, ACTB, TBK1, NCBP1, DHX33, CTNNB1, HSP90B1, SORBS3, DOK7, CKM, IGF2BP2, KRT17, GPAM, QARS, LUC7L2, FN1, SRPK1, STRAP,
PRRC2C, DDX5, USP12, GAPDH, EXOC6, SNRNP70, MAGED1, CCDC9, FGB, CTSB, PEG3, P4HB, GNAI1, ZC3HAV1L, SMC4, RO60, EXOSC3, AKAP5, KRT33B, TGM3, TUBB1, GPC4, NOP2, HACD3, CAPZA1,
TIAM1, TNRC6B, S100A7, RPL5, PLRG1, SERPINB3, PLA2G4F, NUP205, AGO3, NSUN2, CHMP4C, CDC42, RPS23, PROS1, RBM12B, SNRNP40, C9, DHX15

Link: http://www.ncbi.nlm.nih.gov/gene/213
